Organism: Homo sapiens
Source: miEAA, GO Annotations mature

microRNAs (14):
- hsa-miR-132-3p
- hsa-miR-132-5p
- hsa-miR-146a-5p
- hsa-miR-149-5p
- hsa-miR-15b-5p
- hsa-miR-204-5p
- hsa-miR-21-5p
- hsa-miR-223-3p
- hsa-miR-27b-5p
- hsa-miR-29b-3p
- hsa-miR-30c-2-3p
- hsa-miR-508-3p
- hsa-miR-766-3p
- hsa-miR-9-5p

microRNA set: negative regulation of NIK/NF-kappaB signaling (GO:1901223)
